IKZF4 human tf ARCHS4 coexpression
Homo sapiens, Enrichr library ARCHS4 TFs Coexp

Set type: genes whose expression correlates most with the named gene across public RNA-seq samples
Resource: http://amp.pharm.mssm.edu/archs4

Genes (299):
NOVA1, DAAM1, VAMP2, SBK1, RP11-402G3.5, CTD-2666L21.3, POU5F1B, HDAC9, CLASP2, SPATA2, ZNF235, XXBAC-B562F10.11, SPEN, TTC3, RP11-397G17.1, RPLP2P1, DPY19L1P1, FCGR1BP, TRIM24, SPDYA, BLACE, FZD3, IFT81, ARL15, RP11-434I12.5,
TSGA10IP, RP11-482L11.1, H2BC9, FSIP2, C19orf67, SLC26A8, AC108039.3, RP11-681L4.2, STK24P1, PGAM1P6, BCL6, FREM3, DPH3, H2BC8, RP3-454G6.2, FUBP1, KRT8P11, ARK2C, PABPC1P7, MCMDC2, DDX47, RBM4B, RP11-795F19.5, H3-3B, KIFAP3,
PSMB8, AVIL, PCNPP5, PURA, EPC1, ENTHD1, LRRC53, FRMD7, DPYSL5, RSRC2, GRAMD4P3, CTC-359D24.3, ZDHHC20P1, HSBP1L1, PKD1L3, BCO2, SUMO2P10, RP11-321C24.4, OR7E47P, H4C8, COL9A1, GOLGA8IP, RNFT2, PCBP2P1, HEY2,
OR10AE1P, MC2R, TPTE2, RP11-927P21.5, NCALD, RP3-477O4.5, KIAA1143, AUTS2, ERC2, ZNF674, SORCS3, ZBTB25, RP13-638C3.6, FCGR1A, ABI2, TMEM108, FLRT1, ARID4A, ZNF626, TRIM69, KBTBD2, H2AC15, RP13-93L13.1, SRGAP1, SYN3,
RPAP2, RP11-382A20.3, EEF1GP3, ODC1, PSMC1P8, AC087350.1, SLCO1B7, DYNLT2B, ZNF597, ZNF829, RP1-34B20.4, POU6F2, POLR1HASP, KLHL23, RP11-419L20.2, H4C10P, POU2F1, RP11-255H23.5, CTC-412M14.6, RP11-488L18.3, ELOVL3, TUBAP2, CH17-124M20.1, SLC15A5, SRMS,
ZNF441, PUM1, EPB41L4A, TAF7, RPL3P2, VDAC1P2, INA, NPIPA2, SERTAD4BP, SRSF12, ADAMTSL3, ZNF433, TRIM52, HLA-W, AMZ1, H2BC21, HLA-DRB7, KIAA1328, DZIP1, ZNF157, AC008522.1, CTD-2060C23.1, KRT18P57, DNAAF4, RP1-128M12.3,
PLEKHA8P1, FOXL2, SPRY3, CPEB4, MICD, CRY1, LMLN, PCDH8, TFAP2E, PKMP1, POM121L1P, CDK5R1, OR7E29P, CELF4, CYP27C1, C1orf52, KRABD2, PAK3, CCDC90B, TRIM31, CHRNA10, ZNF500, PCDHA9, RRM2P3, UBA52P8,
HIGD2B, ETF1P1, H2BC15, SPPL3, IL22RA2, ZCCHC8, MTND4P32, RP11-159D12.5, HNRNPA1P72, ASB3, ZNF77, RP11-361M10.3, ARRDC3, BNIP3P18, PPP1R2P1, RP11-344P13.3, REEP2, RPS3P2, NONOP2, CFAP92, OR2B6, CREBRF, PHF14, ZFHX4, RP11-295H24.3,
DDX50P1, AL137860.1, PTCHD1, NREP, USP6, WNT7A, KLF10, ARRDC4, ADGRF2P, GTF3C4, RBBP6, TERB2, RPL35AP23, MPIG6B, RP11-690D19.1, CDCA4P4, AC002056.3, FNDC7, SLFN14, DOCK3, BNIP3P13, CCDC88A, RSL24D1P1, ZNF844, FAM241B,
ZNF577, VANGL2, RP11-435F17.3, RPL22P19, FAM228B, RPS15AP36, ZFC3H1, CCDC140, PYGO1, CTD-2666L21.1, RP11-603B24.2, RPL13P, HLA-DQB2, ATXN2, LLPH, RP11-124L9.2, POU3F3, CSRNP3, CTD-2218G20.1, KRT8P13, MGAT4C, RP11-566K19.9, RP11-1023L17.1, CRMP1, NPM1P41,
TMEM116, RP11-10L12.2, OR2W6P, AC008264.4, CLK1, KIAA0408, AC090286.2, SOCS2, CCNG2, SRSF10, BTBD9, CELF6, SPINK9, SMARCE1P3, PCF11, RUFY2, ZNF320, ACCS, ZNF599, TMEM182, ZNF549, RP3-354N19.3, AC002310.10, L3MBTL1, MTF1,
SON, RP11-555K12.1, ANO7L1, DYNLT2, KIAA1755, ZNF419, RP1-200G19.1, KCNJ6, XXBAC-B562F10.12, U91328.2, COL24A1, MIPOL1, RP11-102M11.1, KCNK4, RP11-510I21.1, RP11-147I3.1, WRAP53, ZNF785, ZNF606, GTF2IRD2, BCORL1, ZNF793, RP4-613B23.5, ZBTB1
